Organism: Mus musculus (genes given as human orthologs)
Source: ChEA3, ENCODE ChIP-seq library
Content: genes bound by the factor in one ENCODE ChIP-seq experiment

Putative targets (215):
ABCB10, ABCG4, ACAT1, ADAMTS6, AEBP2, ALPK3, AMDHD1, ANGPT1, ANXA2, ARFIP1, ARHGDIB, ARID1B, ARID3A, ARPC1B, ARRB1, ATG2A, ATP13A3, ATP9B, AVEN, B4GALNT2, BAHD1, BAIAP3, BBX, BCKDK, BOLA1,
BRIP1, BRWD3, BTNL10P, C3AR1, CAND2, CCDC38, CCDC85B, CD151, CDH24, CEP350, CIC, CLIC1, CLK4, COLQ, COPG2, CORO1C, CPSF2, CTNNA1, CTSE, DDAH2, DDX39A, DHRS11, DLL4, DLX1, DRC8,
DTX4, EGR1, EMILIN2, ERGIC1, EXD2, EZR, FADD, FAM78A, FBXW7, FHIP2B, FKBP14, FLI1, FNIP1, FUBP3, FYB1, GADD45G, GAPVD1, GASK1B, GDF11, GNAI3, GPHN, GPR174, GRIA3, GRIK5, GSTA3,
HECA, HOXB13, HOXC6, ICMT, IL7R, JKAMP, JPH4, KAT6A, KBTBD8, KEL, KIFC3, KLF7, KLHL15, L3HYPDH, LAG3, LAMC1, LCP2, LEFTY1, LGALS7, LMO4, LONP1, LRRC8C, LTA, LTB, LY75,
LYPD8, MAFG, MARCHF6, MARK4, MAST1, MED11, MEIS2, MFSD6, MGRN1, MIR143, MIR145, MIR200A, MIR200B, MNT, MOB1B, MRPL16, MRPL3, N4BP3, NAA16, NABP1, NDUFAF1, NFAT5, NFIX, NHERF1, NIT1,
NR6A1, NT5DC3, NUP50, NXF2, NYAP1, OAS3, OPTN, P2RY1, PAIP1, PAX9, PCYOX1L, PFDN2, PHF21A, PITPNC1, PKN2, PLAU, PLAUR, PLEKHA8, PLGRKT, PLK5, PLN, PPP1R1B, PPTC7, PREX1, PRKCE,
PROCA1, PTGDR2, PTK2B, PTPRJ, PUS7, RAB5A, RANBP2, RASL10A, RBP2, RECQL5, RELT, RPL3L, S100A10, SAP30BP, SCD5, SEPTIN8, SERPINB5, SH3BP1, SHOX2, SIAH2, SIN3A, SLC17A4, SLC29A1, SLC30A2, SLC38A5,
SLC39A8, SOCS5, SPATA7, SPHK1, STAT3, STAU2, STBD1, STK3, STX2, SYDE2, SYP, TADA1, TBC1D22B, TBL3, TCN2, TINAGL1, TIPE1, TMEM217, TMEM62, TNKS, TNNI3, TREML1, TRIB3, TTC39A, UBE2E3,
UBE2F, UFSP2, USP15, USP49, VAMP2, VANGL2, VGLL4, WDR45, WDR54, WHAMM, WIPF2, XBP1, YPEL5, ZCCHC9, ZFP36L1

Experiment (factor, cell type, genome): JUND MELCELLLINE MM9
